Gene set: Uterus-t cell
Species: Homo sapiens
Database: Harmonizome dataset Tabula Sapiens Gene-Cell Associations
Description: t cell from uterus associated with CL_0000084 (Tabula Sapiens)
Set type: cell type
Association: gene-cell type associations by differential expression of gene across cell types
Measurement: gene expression by RNA-seq

Genes (100):
- BATF (basic leucine zipper ATF-like transcription factor)
- IFNA5 (interferon alpha 5)
- TNFRSF9 (TNF receptor superfamily member 9)
- LAIR2 (leukocyte associated immunoglobulin like receptor 2)
- GNLY (granulysin)
- APOBEC3H (apolipoprotein B mRNA editing enzyme catalytic subunit 3H)
- GBP5 (guanylate binding protein 5)
- IL21R (interleukin 21 receptor)
- TIGIT (T cell immunoreceptor with Ig and ITIM domains)
- CPA5 (carboxypeptidase A5)
- PDCD1 (programmed cell death 1)
- CXCR3 (C-X-C motif chemokine receptor 3)
- IDS (iduronate 2-sulfatase)
- CPNE7 (copine 7)
- CCR8 (C-C motif chemokine receptor 8)
- CCL5 (C-C motif chemokine ligand 5)
- CD2 (CD2 molecule)
- LHX3 (LIM homeobox 3)
- ZC3H12D (zinc finger CCCH-type containing 12D)
- CD7 (CD7 molecule)
- SH2D2A (SH2 domain containing 2A)
- PBXIP1 (PBX homeobox interacting protein 1)
- GZMA (granzyme A)
- CENPM (centromere protein M)
- DOK2 (docking protein 2)
- CRTAM (cytotoxic and regulatory T cell molecule)
- CST7 (cystatin F)
- CD8B (CD8 subunit beta)
- RGCC (regulator of cell cycle)
- TNFRSF18 (TNF receptor superfamily member 18)
- HSPH1 (heat shock protein family H (Hsp110) member 1)
- FOXP3 (forkhead box P3)
- SH2D1A (SH2 domain containing 1A)
- TNFRSF4 (TNF receptor superfamily member 4)
- CDC14A (cell division cycle 14A)
- CD8A (CD8 subunit alpha)
- IL2RG (interleukin 2 receptor subunit gamma)
- LPIN2 (lipin 2)
- LEPROTL1 (leptin receptor overlapping transcript like 1)
- CD3D (CD3 delta subunit of T-cell receptor complex)
- STAT4 (signal transducer and activator of transcription 4)
- IL2RA (interleukin 2 receptor subunit alpha)
- HSP90AA1 (heat shock protein 90 alpha family class A member 1)
- RASGRP1 (RAS guanyl releasing protein 1)
- CREM (cAMP responsive element modulator)
- SMKR1 (small lysine rich protein 1)
- ISG20 (interferon stimulated exonuclease gene 20)
- SLA2 (Src like adaptor 2)
- PTPN22 (protein tyrosine phosphatase non-receptor type 22)
- XCL1 (X-C motif chemokine ligand 1)
- LAG3 (lymphocyte activating 3)
- SFI1 (SFI1 centrin binding protein)
- GNG2 (G protein subunit gamma 2)
- LDLRAD4 (low density lipoprotein receptor class A domain containing 4)
- ARID5A (AT-rich interaction domain 5A)
- APOBEC3G (apolipoprotein B mRNA editing enzyme catalytic subunit 3G)
- GNGT2 (G protein subunit gamma transducin 2)
- RHOF (ras homolog family member F, filopodia associated)
- GPR171 (G protein-coupled receptor 171)
- AKNA (AT-hook transcription factor)
- EPSTI1 (epithelial stromal interaction 1)
- UTS2 (urotensin 2)
- CNOT6L (CCR4-NOT transcription complex subunit 6 like)
- CACYBP (calcyclin binding protein)
- CCR7 (C-C motif chemokine receptor 7)
- RUNX3 (RUNX family transcription factor 3)
- GZMK (granzyme K)
- CNBD2 (cyclic nucleotide binding domain containing 2)
- OASL (2'-5'-oligoadenylate synthetase like)
- FGF22 (fibroblast growth factor 22)
- CLEC2D (C-type lectin domain family 2 member D)
- TSPYL2 (TSPY like 2)
- HLA-A (major histocompatibility complex, class I, A)
- ZBTB49 (zinc finger and BTB domain containing 49)
- ARL4C (ARF like GTPase 4C)
- IRF9 (interferon regulatory factor 9)
- HAUS3 (HAUS augmin like complex subunit 3)
- IPCEF1 (interaction protein for cytohesin exchange factors 1)
- ZNF80 (zinc finger protein 80)
- ICOS (inducible T cell costimulator)
- IRF7 (interferon regulatory factor 7)
- ADGRE5 (adhesion G protein-coupled receptor E5)
- INSL3 (insulin like 3)
- PATL2 (PAT1 homolog 2)
- LYAR (Ly1 antibody reactive)
- PBX4 (PBX homeobox 4)
- CTSW (cathepsin W)
- IL2RB (interleukin 2 receptor subunit beta)
- GZMM (granzyme M)
- KRT86 (keratin 86)
- ETV7 (ETS variant transcription factor 7)
- CYTIP (cytohesin 1 interacting protein)
- ORAI1 (ORAI calcium release-activated calcium modulator 1)
- GZMH (granzyme H)
- HSPA8 (heat shock protein family A (Hsp70) member 8)
- TBCC (tubulin folding cofactor C)
- PARD6A (par-6 family cell polarity regulator alpha)
- HSPA1A (heat shock protein family A (Hsp70) member 1A)
- UCP2 (uncoupling protein 2)
- HCST (hematopoietic cell signal transducer)
